# regulation of defense response to virus by host

Organism: Rattus norvegicus
Source: Gene Ontology annotations
Aspect: biological process
Evidence codes: IDA direct assay; IEA electronic annotation; ISO sequence orthology

Any host process that modulates the frequency, rate, or extent of the antiviral response of a host cell or organism.

Genes annotated directly (3):
- Zc3hav1 (zinc finger CCCH-type containing, antiviral 1): involved in, IDA PMID:12215647
- Ifnlr1 (interferon, lambda receptor 1): involved in, IEA; ISO
- Il15 (interleukin 15): acts upstream of or within, ISO

Genes annotated directly: involved in, ISO (10):
Usp17lh Mmp12 Dhx9 Rnf216 Usp17la2 Il1b Usp17l8 Usp17la Ifng Ifna1

Further genes annotated to more specific terms (36):
- Aim2 (absent in melanoma 2)
- Cgas (cyclic GMP-AMP synthase)
- Dtx3l (deltex E3 ubiquitin ligase 3L)
- Eif2ak4 (eukaryotic translation initiation factor 2 alpha kinase 4)
- Ercc6 (ERCC excision repair 6, chromatin remodeling factor)
- Hsp90aa1 (heat shock protein 90 alpha family class A member 1)
- Il12b (interleukin 12B)
- Il12rb1 (interleukin 12 receptor subunit beta 1)
- Il23a (interleukin 23 subunit alpha)
- Il23r (interleukin 23 receptor)
- Il27 (interleukin 27)
- Il4 (interleukin 4)
- Mavs (mitochondrial antiviral signaling protein)
- Mul1 (mitochondrial E3 ubiquitin protein ligase 1)
- Nt5c2 (5'-nucleotidase, cytosolic II)
- Parp9 (poly (ADP-ribose) polymerase family, member 9)
- Pbld1 (phenazine biosynthesis-like protein domain containing 1)
- Pml (PML nuclear body scaffold)
- Pqbp1 (polyglutamine binding protein 1)
- Ptpn22 (protein tyrosine phosphatase, non-receptor type 22)
- Pycard (PYD and CARD domain containing)
- Rig1 (RNA sensor RIG-1)
- Selenok (selenoprotein K)
- Sin3a (SIN3 transcription regulator family member A)
- Stat1 (signal transducer and activator of transcription 1)
- Stat4 (signal transducer and activator of transcription 4)
- Sting1 (stimulator of interferon response cGAMP interactor 1)
- Tarbp2 (Tarbp2 subunit of RISC loading complex)
- Tomm70 (translocase of outer mitochondrial membrane 70)
- Traf3ip2 (Traf3 interacting protein 2)
- Treml4 (triggering receptor expressed on myeloid cells-like 4)
- Trim44 (tripartite motif-containing 44)
- Trim6 (tripartite motif containing 6)
- Zc3h12a (zinc finger CCCH type containing 12A)
- Zdhhc1 (zDHHC palmitoyltransferase 1)
- Zdhhc11 (zDHHC palmitoyltransferase 11)

Identifier: GO:0050691
Synonyms: host regulation of antiviral response; regulation by host of antiviral response
Parent terms: is a regulation of defense response to virus
Child terms with annotated genes: positive regulation of defense response to virus by host (33); negative regulation of defense response to virus by host (3)
